Stegodyphus mimosarum: curated Gene Ontology annotations
Source: UniProt-GOA
Evidence codes: ISS sequence or structural similarity

cytoskeleton (cellular component, GO:0005856)
- X975_14370 (Actin, clone 403): located in, ISS

dense body (cellular component, GO:0097433)
- X975_14370: located in, ISS

focal adhesion (cellular component, GO:0005925)
- X975_14370: located in, ISS

plasma membrane (cellular component, GO:0005886)
- X975_14370: located in, ISS
